Set: paravermis of cerebellum
Species: Homo sapiens
Database: Harmonizome dataset Allen Brain Atlas Prenatal Human Brain Tissue Gene Expression Profiles
Set type: tissue
Association: gene-tissue associations by differential expression of gene across tissues
Measurement: gene expression by microarray

High expression (903):
AIPL1, NDNF, VIT, SNX16, NPSR1, STX12, PDE11A, WNT16, ARG1, CPPED1, CDS1, RUBCNL, KCTD8, PDE1B, CLDN22, ANO1, ITPR1, COL6A5, CYP26C1, NPHS1, KIAA1549L, MS4A8, LCAT, KIF5C, SLC1A6,
IMMP2L, WNT7B, FGF5, CPLX2, WASF3, CHST11, BMAL1, CACNG2, ZNF618, PRMT8, ARHGEF33, STX19, ITPKA, TXNDC11, APLP2, CCDC102B, TMEM132D, CA8, TAF4B, OR10H1, NEXN, PROCA1, DIS3L, RORA, WDR83OS,
KLHL31, ESRRB, C1QTNF3, MREG, KCNIP4, TENM3, CHRNE, CCDC140, FOXP2, COL4A2, TMEM255B, SCUBE2, CD59, PTGDR, GALNT15, CORIN, KCNK1, LHX1, MBOAT1, UBE2E2, WWC2, GABRA6, SLITRK2, FEZ2, SELENOW,
FYN, OVOL1, KIF25, MTUS1, PPP2CA, COL5A1, HAS1, OR2L2, GRID2, KCNMA1, PTPRM, BIK, CPLX4, EBF2, DNER, EPHB2, MYLK, STEAP2, GDF10, HUNK, MCC, LYPD1, TCEANC, GPAT4, RGMB,
MAFB, TRPC3, LOC644006, USP6, ADARB1, OSBPL3, HEXA-AS1, IL17RB, RAPGEF5, LINC01558, CD83, NGFR, LOC100288570, EBF1, SIPA1, SIAH3, BTBD3, HS3ST2, SLED1, MSX2, HCAR3, LINC01106, EPS8L2, PNOC, LAMP1,
UBE2G1, PLOD1, BTBD8, ATP6V1E2, ATOH8, SYN3, POU2AF3, PTF1A, MSX2P1, FGL2, KLB, L3MBTL2, ETV4, LINGO3, MTERF2, IDI1, MGC45800, CADPS2, ACOT2, MAP3K21, SYNJ2, ARPC5L, TMEM26, USF2, SKOR1,
FGF19, COL24A1, SDC1, FABP12, DBP, VDAC1, PLPP2, DCAF8, CHST15, FGF9, DYRK3, EBF3, GYG1, NDUFA5, SLC5A11, ZDHHC7, PRKAG1, GNA14, KIFC2, FST, ZNF541, C8orf33, FHL5, PLD5, PTCH1,
LINC00029, EPHA4, PXDC1, DGKH, OSBPL2, TRIM8, GALNT2, SLC9D1, TGFA, PTGER4P2-CDK2AP2P2, PTPRF, MDGA1, RNF19B, RDH12, SDR16C5, SH3RF1, GET4, ATP2C1, ZBTB38, KRTAP10-11, ARL4A, KIRREL2, TMEM132C, ITPR3, EGLN2,
PDIA5, ARHGAP28, MMP12, CRTAM, SP5, PHEX, CDK2AP2, PCDHGA3, HHIP, RCAN2, LOC100132005, ENO1, LUZP1, AURKAIP1, KCNK6, HPCAL1, CFTR, ALDH1A3, SNN, STEAP1, C1orf198, LOC100131510, HEY2, NETO2, WIPF2,
LMLN, CA4, PRDM13, TESMIN, PALM2AKAP2, ETFB, MGAT4B, KCNN2, DSTYK, ZNF765, EDARADD, MACIR, HES2, ENPP5, HAR1A, SUOX, GFPT2, SEC24C, IL1RAPL2, LOC642852, CLDN6, PCBP3, UNC93B1, DCAF5, IRAK3,
SCN11A, LRRC38, IRF6, CERKL, SV2A, ASB15, ADGRL2, ABCC12, RAX, FBXL8, LRRC3B, TAMM41, HGFAC, PIP5K1A, CRACDL, A4GALT, ERCC4, ADRA1D, CBLN1, NUP50, NSG1, SPON2, SLC26A7, CALB1, HES5,
TCP10L, RNF43, NPTN, PGCKA1, PCP2, LGR4, FNTB, TMEM71, TRAM2, KCNN1, IPO9, COL9A2, CLDN10, ZSCAN4, KITLG, LRRN3, SFRP5, CDH20, EPHX4, DEAF1, CRKL, LOC649294, STX11, SYTL2, HSPA12A,
MAEL, RASAL3, FUT8, TJP2, GNG2, LRRK1, C2CD2L, PSTPIP2, LOC100294391, ABCA17P, PCDHB15, MDFIC, ADAMTS1, DENND5B, HRH1, HUS1B, MAP1LC3B, AP4E1, LOC730101, TRIM71, CDK10, CNPY1, ASCL2, FRMD6, CD164L2,
PDCD4-AS1, PROCR, BACH1, TUSC1, PGAM1P5, DIPK2A, OR2V2, ATP23, FGD6, OR2L3, C5orf47, BARHL1, SEPTIN12, CLEC16A, SLC6A19, GSN, WASHC2A, PLCB4, AGTR1, ADAM2, ADD1, STS, KCTD12, MMP1, TRIB2,
ADGRB3, HLA-DRA, PAX2, FOXP4, MALL, USP32, GRWD1, TACSTD2, ID2, ELP1, EN2, SLITRK5, PCDH17, CTLA4, GRIK4, CPNE9, UBASH3B, PTAFR, H2BW2, USP26, SMG7, LOC388882, RIPPLY3, RGS17, SGCB,
COL6A6, TRIB1, SEMA3D, ZPBP, SLC25A27, HOMER3, ANK1, AP1M2, LY6G5B, SOWAHD, LRRC8A, TIMP4, LGR6, MAB21L1, ZNF275, MSANTD2, RBM23, KCTD1, CEBPA, RNF148, SMG1P7, TFAP2B, LSM11, GRID2IP, SFRP4,
OLFM2, HCG22, NXNL2, MATCAP1, UBXN7, CYP1A1, EMP1, PDLIM3, LUM, GCNT2, SHISA9, ARHGAP29, BTBD9, PIP4K2C, TMEM131, AQP7, MOB3A, RPS6KA3, PSENEN, PALM3, ATXN7L3B, SNCB, COL23A1, SLC7A9, POTEM,
LINC03042, NPB, GKN1, RHEBL1, AP1S3, VDAC1P1, TRRAP, SLC9A3, SLC25A21-AS1, ELMO2, FAM89B, PLEKHG1, FREM2, LOC100130938, POLDIP2, AHRR, FRMPD3, SLC35F3, PEF1, FER, DGLUCY, GJA3, SCN4B, PCOLCE2, ATG2A,
NFKBIA, CNKSR2, PRKCB, CCDC89, IGSF9B, CCDC47, PEA15, PLOD3, NPFFR2, CNDP1, SP2, DHX32, NEUROD1, SIPA1L3, OR5K1, VSTM4, DYNC1I2, KCNJ1, MAN1A1, SH2B1, OSMR, BCAR3, COL28A1, RAPGEF1, UNC93B5,
HPGD, LOC643201, S1PR2, TSPAN7, AMDHD1, ADGRL1, RNF185, HAND1, ALOXE3, ABAT, SPINK2, TFCP2, UNCX, TFG, POLR3F, LETR1, XYLT2, IGKV1D-8, ZRANB3, TMPPE, MTUS2, BRD2, C17orf58, TMCC1, TSPAN33,
SMIM12, PTGER3, SELENOS, TFE3, TMEM102, LOC440895, VCAN, APOB, TES, TRAF5, ESRRG, SPDYE1, TMEM94, ERICH6, ANKRD23, ANKS1A, LRTM3, STMND1, EPHB1, TYRP1, FZD10, SEPTIN4, LOXL2, UROS, LINC01559,
TPI1P2, PCDHA5, NSD2, SLC32A1, MRPS18B, CD1E, TENT2, KCNJ11, SERHL2, ERVMER34-1, LBX1-AS1, PKDCC, SHQ1, NIPA1, PCDHA1, NDUFAF1, DHCR7, PAX3, SLC2A3, NAA38, TFEB, ADPRHL1, ZC3HAV1L, SMTN, EFCC1,
PDE1C, THOC3, MACROH2A2, LRRTM4, ORC3, GOLIM4, USP4, SVIL, PCDHA3, LINC00997, PIP5K1B, RNASEH1, KCNA1, PSMB6, LOC389895, NPPC, CALML3, PSMD1, PPP1R16B, TRIM11, ARID5B, LINC00907, NTSR2, FRA10AC1, GATB,
CDR2, KRTCAP2, HHIP-AS1, GALNT7, GLMN, GTF2IRD1, SCYL1, TM2D3, INA, MOV10L1, ERO1A, KCNB1, GLI1, COG4, WNT11, HSPA5, KDM4D, TMEM200A, PCSK6, TEX14, SYNGR4, CFAP298, LTK, GATAD2A, SLC6A2,
CCDC51, PGAM1P8, PHLDA2, FOXN3, PGM5-AS1, EXOG, LOC100507530, CD81, CNTN6, CHD5, PSMB5, NAPA, SLC12A4, ZHX1, TMPRSS15, USP46, MRPL27, WDR59, H3-3B, BMPR1B, GPR39, SESN1, CCDC86, CFLAR, SEPHS1P1,
COL2A1, SCP2, RNASE10, ADAP1, SNED1, GAD1, KCNK17, C2CD4D, BBS1, CFD, DRC9, COMMD7, HERC3, THRB, NEFM, LOC100131289, DLG5, LGALS7B, HAS2, P4HB, GDE1, RIPPLY1, ARMC8, KLHL5, HEPH,
ZMAT3, MRAP, FBXL22, SPATA6, TEX30, CNTNAP4, AGK, ZZEF1, CASP3, LATS1, NIPAL1, STK24, ADAR, TUBB8, PCDHB10, NFE2L3P2, AP3D1, CEP295, CES2, HCN1, ATG4B, TRPM6, MMP2, AIFM3, IZUMO1,
ACOT6, FAM225B, FN3KRP, CCNP, ABLIM1, IGFBP3, CCNO, RBMS1, OSBPL6, HHAT, IL36R, LINC01260, FRMPD1, GPR26, UBAP1, ANGPTL8, LOC554206, ZNF423, UNC119B, FRY, TSPAN11, DKK2, CYGB, TGFBR3, NRXN2,
CHKA, LPIN1, CYCS, UGT3A1, ELOVL6, AP2S1, NTRK1, SLC25A38, ATF7IP2, ENTREP1, COCH, SPRY1, PCDHB11, SLC27A2, MGAT4A, ANXA8, HSD11B2, RRBP1, RIMS3, RNF40, HOXC4, ZDHHC6, PNMA2, PIP5K1C, FGF20,
RNF8, LOC644450, DCUN1D2, OR2L8, ATP6V1F, TOB2, LHFPL2, NACC1, TMTC2, TARDBP, SLC17A5, CCDC80, DHX57, TNRC6B, LRRC66, ARF1, ZCCHC24, COIL, JARID2, RILPL1, IRX5, CHSY1, TSPAN16, PCNX2, DYNC1I2P1,
IL22RA1, LAMA2, PTPRJ, HSF4, H6PD, PLPP1, TMEM263, MARVELD3, CPNE8, CAMP, PRKAR1A, PCP4, PLEC, ECM2, ACSS1, LOC100128174, LRRC37BP1, RPLP1, GNPNAT1, ZNF136, C20orf204, PTPRE, PRKAB1, RNH1, SPOCK3,
CHMP1A, LINC00421, CDPF1, SPINK5, NORAD, RERG, PRPH, GGT8P, PHLDB1, SLC15A4, UPF1, NDUFA12, MPRIP, PDIA3, NHEJ1, GOLGA1, KLF5, CLEC2A, NOL7, SLX4IP, STAC, GNS, ACTR3C, FREM1, INGX,
VPS13B, IRF4, NUDT9, ACTR3, ANAPC1P1, TRABD2B, SSU72, MST1L, INPP4A, EVA1C, KAZALD1, RRAGC, TMEM25, PCOLCE, RHOV, DCC, LINC00622, CNTNAP2, IL6R, TRH, STIMATE, LYSMD4, LONP2, FRMD5, SPINT2,
TSC1, SPTBN5, CDC42EP4, GLYR1, SACM1L, CAPN2, HLA-DQA1, PIGS, CFAP299, ST3GAL2, CHCT1, TTTY7, UBE2D1, WNT3, GCC1, SEC23B, GALNT17, G6PC1, SLC6A1, KLHL9, TLCD3A, AP5B1, SPAG7, CPLX3, JOSD1,
SCMH1, BLOC1S3, ZNF516, ST20-AS1, MST1, KCTD16, INO80D, FAM43A, ZBTB34, DHX58, ZFP64, MATN3, TNFRSF11B, TTC9, PHF23, SDHA, HSP90B1, RASSF4, KCNIP1, ZNF391, ZDHHC5, SP110, PHYH, FAM53C, GNG4,
NR6A1, CCDC85C, CHMP6, CCL27, CHML, DEPP1, STOM, TCEAL6, ASMT, GHR, FAH, GIPC1, BTG1, FXN, PCSK9, PRTG, SCIN, RMDN3, EDEM1, SFMBT2, NOMO2, CRISP2, TIAM1, DGKA, RUNX2,
LIN52, MC5R, FTHL17

Low expression (681):
CXCL14, UTRN, REEP5, DND1P1, NKX3-1, MBOAT4, LOC619427, OR10G9, OR51Q1, FAM157A, CADM1, PBX1, C22orf42, MRPL57, FAM187B, JAZF1, NRTN, LOC100130093, TUBA1B, SPATA25, MRPS10, LOC393078, PSG9, UMAD1, LY6G6F,
CSN3, MMP7, MRGPRE, HIVEP3, CABP4, CXorf65, CYP11B2, EBF4, MRPL42P5, PLA2G2E, PAX8, MARCO, COX6C, HTR1B, CEACAM21, GNLY, NOS1AP, CLDN17, PDE6G, GATA4, TPSAB1, OR4D11, MROH3P, LDHB, SPRR1B,
CCDC187, GFM2, PHF7, TOX2, DUSP15, PPIL6, KRTAP17-1, ANO9, SDHAF4, HDAC9, TMEM177, AJM1, SCML4, TENM4, TH, OR2A2, LOC414300, GREM1, ASZ1, GRIN2A, DCLRE1A, CSH1, TMIE, WFDC11, FAM74A4,
PRM1, DCST1, RUFY4, EMX2, LOC100132304, KCNT2, KRT28, OR56B1, TSLP, EFHD1, TLE6, L1CAM, TBKBP1, GSG1, C16orf78, TNNI1, DSCR8, L3MBTL4, IL21, LHX3, AIRE, RUNX3, AGBL3, CIBAR2, ICAM4,
FGD3, AGBL2, VANGL2, ARSI, OTOP2, C1orf141, STXBP6, LHX2, HIPK2, EVA1B, LSM12, CPA4, MRPS18C, USP29, PAQR6, LOC100289060, KIR2DL4, ABCC11, LILRB2, PABPC1L, DHRS12, FMO2, MINAR2, HOXA9, PLA2G4F,
MRPS33, POC1B, PERM1, THAP10, MMP28, RNASE2CP, POF1B, KLRD1, MYLK3, GZMB, GLIS1, MSMP, ENGASE, LINC02907, KRT13, DMRTC1, NMUR2, TLX1, RPS4X, TMEM219, OR6K6, SPDEF, NPY6RP, MAP3K11, CDH23,
TMEM108, ZNF19, OTX1, AADAC, TMEM59, GSTT2, LINC01346, MCEE, BET1L, CACNA1I, CFAP70, MRPS7, WFDC5, GPR75, MAJIN, GPSM3, PAX8-AS1, TBX10, LENEP, GPR149, CSHL1, KLK7, NOPCHAP1, LRRC46, PRSS57,
DPRX, KIR2DL1, DLG1, PI16, KLKB1, PPP4R1L, DMAC2L, CFAP73, DNAJB8, BSPH1, UBTFL1, MGC16025, LRRC52, GGA1, POMC, DNAJC25-GNG10, SPINDOC, MUC4, GRM2, LOC401480, S100Z, RPL36, GP6, JOSD2, DNAJC15,
C4BPB, SLC34A3, ADCYAP1R1, LOC145837, MAGEC1, GHITM, VSTM1, TMSB4XP8, PIWIL3, SHOX2, NHERF4, SHB, CD300E, TRIQK, RAD51AP2, PTPN4, HOATZ, TIPRL, CHRM5, SERPINE3, ARHGAP27, AQP7P1, ISL1, SIRPB1, SPEG,
ZNF623, KCNG1, KCNJ13, CLEC4M, STARD8, IVL, SPI1, COL16A1, PHOX2B, NCR2, SRP19, PTRHD1, LINC00957, GPR150, LDB3, BBIP1, RCVRN, LRRC28, TMEM233, RHOD, FOXB1, SFXN4, RPLP2, ZCCHC10, CD300LB,
FADS6, LIMD1, LOC389199, LRRC3C, MYH13, LINC00339, PDCD1, MPPED2, PTGIR, LINC02909, CXCL1, SCP2D1, NPR3, GLYAT, FRG2, RGSL1, STEAP4, HHIPL2, AQP5, SERGEF, PAX5, POU2F2, TAS2R60, GPR139, TMED5,
MESTIT1, HEBP1, CIMAP1A, CFAP161, KRT76, ZSCAN10, SPATA31J1, CFAP144, OR5L2, FBXO6, TSPAN5, ELAVL4, ST3GAL1, VN1R64P, VSTM5, MPC2, MUC21, HR, FOXR1, LOC100130987, MYO1G, PJVK, ZNF688, HIPK1, C10orf53,
CSTL1, DEFB130A, P2RY2, VGLL2, DHX34, HMX1, KRTAP6-2, FADS1, CEACAM16, TMEM207, SPATA32, KRTAP23-1, WHR1B, LOC100130071, ARHGEF38, IFTAP, ZNF593, ABCA12, RNF2, SLC9A2, PRICKLE3, LOC100272216, GPR32, KRTAP4-11, PPARD,
C10orf71, ADM2, ABCC13, TAS2R40, POMP, TMEM238, SLC36A3, ACKR4, NOXA1, LHFPL5, SH2D6, RPL27, HOXA-AS2, SLIRP, ADAMTSL4, TMC3, LAD1, NRAP, MAMLD1, ENOX1, PDCL3P4, SLC17A4, SIRPB2, DNMT3L, CFAP65,
NSA2, CIMIP2C, CPLANE2, C20orf141, CAPN11, OR5T2, H1-7, PLEKHG7, XIRP1, DNAJB3P, ADAM6, SPRR2A, RIN1, DEFB126, INTS1, NECTIN4, SLC2A7, TNFSF18, TMPRSS11E, LRRC20, CSAG3, RASSF9, ANGPT4, OR5V1, COX6A2,
GLB1L2, SLC6A9, SCGB1A1, LOC338667, TNS4, CFAP45, COX7B2, MRPL2, PTPN22, LOC729887, KCNU1, UGT2B28, SNTN, MRPL40, MLNR, C6orf132, PALMD, ZNF205, IL25, CHMP5, ANKRD18DP, ODAD4, PYGM, SRPRB, P2RX3,
LCN8, LINC01191, GSTO1, KCNK5, GTF2F2, TPSD1, NKX2-8, CLNK, PTPN7, OR51M1, PINLYP, ATP5PO, GABRP, SPANXN3, HBE1, MGAT4D, LOC642943, OR10C1, CCL28, HEMK2, OLAH, LRRC71, PRR35, ZNF280C, CATIP,
CD2, SPATA16, FLRT1, XIRP2, MUC12, RPSA, RARG, HSPA9, NTN3, CHRM2, LYNX1, PCDHGC5, INHBB, HTR1F, ITIH1, MAGEB3, INF2, RPL19, GEMIN6, EFEMP2, UBXN6, SUMF2, RNF139, TATDN3, PON1,
PLCD3, TMEM31, TNIP3, USP30-AS1, FOXG1, SLC39A14, GCNT4, LOC100132658, C1orf50, OR2S2, ATXN3L, ADRA1A, ZNF584, SLK, DOC2GP, RBP7, APOBEC3A, HAO1, PARD6G-AS1, EHF, KRTAP21-2, ZC3H10, N4BP2, TCEAL8, LAGE3P1,
CLN5, RDH16, CYP11B1, CAPSL, ZNF843, PEX11A, DIS3L2, WWOX, NBL1, LOC644762, NME3, ATP13A4, LOC646999, SLX9, SMIM11, LHB, S1PR4, CEACAM1, GDA, DSC3, DGKK, OTC, IGSF23, PLA2G15, PHC1,
NAPRT, WNT5B, KLK10, OR5I1, ZBTB16, RPS16, CTRC, ZNF585B, UBL4B, OR1G1, PRRG2, PAX4, SMIM14, LCN1, LBX2-AS1, SOX14, BMP15, C1orf210, ZMIZ1, ZNF703, PRDM9, ZNF780B, ECH1, FUZ, AGAP2,
OR5D16, OR2C1, ZNRF2, FAM217A, PAGE2B, SAA4, SH3RF3-AS1, REN, UFD1, PLA2G5, KRTAP19-8, DIXDC1, RFFL, LINC00313, C5orf46, CAGE1, TRAPPC13, ZFP42, HOXB3, FIBCD1, GPHB5, SLC36A4, REG3G, OR10G4, CWC15,
SP8, WDR38, TRPT1, FLJ45513, UPK3B, TRIM60, FHAD1, HMBS, CYRIB, DLX4, STXBP4, LINC00543, DOK7, BEX1, CHIT1, C20orf96, TEKT5, NEUROG3, FCN1, CNNM1, PRDM16-DT, STON2, CRYM, C16orf96, FATE1,
CCL13, SPANXN4, DEFB103B, SLC22A14, TMPRSS9, LMAN1L, LOC646938, SLC2A13, YME1L1, EIF5AL1, CNGB1, CIBAR1P2, INSIG1, RGS21, VSNL1, ADGRF1, ZFAT, PRKCQ-AS1, CYSLTR1, CNBD1, MAGEA12, DAND5, CXXC4, PRRX2, NUAK2,
NPNT, HOXC12, OASL, KIRREL3-AS3, TMPRSS11F, SPINK7, MRPS35, OR13C4, APOA5, FAR2P1, ACSBG2, CAPN13, HNRNPH2, QSOX2, NUTM1, LOC286359, SLC25A3, SH3BGR, CYP4F12, ABCD2, DNAAF8, PRY2, TNFRSF10B, FOLR1, C1orf53,
ANKRD13C-DT, RPS25, FRMPD2, CD68, C8orf34, FLJ13744, OR6C74, CRYGN, HTR2A, EPB42, KRTAP5-1, KCNA4, LINC00654, CHIC2, PPFIBP2, ADAMTS17, SPANXN2, LOC284009, RPL37A, LDAF1, HYLS1, BRAF, FGF4, PTRH2, REG3A,
RPL34-DT, LRRC19, DUX4L3, HMGA1, VAX1, CCDC9B, OPN5, ZNF233, LYPD6B, GDF3, PITX3, MEF2D, ZNF358, GDNF, EXTL1, MAMDC2, PLAC1, CARNS1, HNF1B, LOC90246, TENT5C, DNAJA2, RPL13A, CTAG2, GFER,
LOC100129478, ADGRF3, FXYD3, OR5K4, LINC00938, YIPF7
